Organism: Homo sapiens
Source: DGIdb

Targets (5):
- EHMT2 (euchromatic histone lysine methyltransferase 2): DTC
- NFE2L2 (NFE2 like bZIP transcription factor 2): DTC
- POLI (DNA polymerase iota): DTC
- APEX1 (apurinic/apyrimidinic endodeoxyribonuclease 1): DTC
- MAPT (microtubule associated protein tau): DTC

Compound: INDIGO
